Organism: Mus musculus
Source: TFLink, small- and large-scale evidence

Targets (1):
Myc

Transcription factor: Ncoa5 (nuclear receptor coactivator 5)
